GRAPL (Homo sapiens): relations recorded in curated interaction databases

GRAPL interacts with PRKAB2 (IntAct/BioGRID) [PMID 32296183]; RIPPLY1 (IntAct/BioGRID) [PMID 32296183]; TCP11 (IntAct/BioGRID) [PMID 32296183]; TPGS2 (BioGRID) [PMID 33961781]; ZNF76 (IntAct/BioGRID) [PMID 32296183].